hsa-miR-4789-3p
Homo sapiens, Harmonizome dataset TargetScan Predicted Conserved microRNA Targets

Link: http://www.targetscan.org/cgi-bin/targetscan/vert_70/targetscan.cgi?mirg=hsa-miR-4789-3p
Set type: microRNA
Association: target gene-microRNA associations predicted using conserved miRNA seed sequences
Measurement: association by computational motif search

Genes (511):
PNRC1, SMC6, ADAMTS18, ARHGEF10L, SOX21, PCDH18, BMPER, PEX5, ZSWIM6, GPR173, PGAP1, UBR1, TMPRSS12, ANKRD11, RAB9A, POLR2F, DNAJC13, KIT, CKS2, EPB41L5, NR1D2, ERP44, PHF13, COL1A1, GRM3,
GABPA, RNF44, HIPK2, EPS8L2, INO80D, ERLEC1, IL17C, SLC30A5, RAPH1, PUM1, GRID1, NPAS2, TIMM10, PROX1, FOXJ3, CYCS, WBP1L, ARHGAP24, PUS10, ZC2HC1A, ARNT2, SRSF7, NXPH2, ENOPH1, DCUN1D4,
ADAMTS9, ERRFI1, MARCHF6, CASZ1, KITLG, HDGFL3, MOB4, HSPE1-MOB4, BHLHE22, KCNQ3, YWHAB, THBS2, TNRC6B, CYP26A1, AFDN, GABRB3, C5orf24, SCG2, DOCK10, SMAP2, NRF1, IRS1, TFAP2A, PPP1R8, BAZ2B,
PHOX2B, WDR44, HOXD3, SYNJ1, KDM6A, SNAP23, PAN3, NUBPL, SLC6A1, NOVA1, SOS1, AEBP2, IKZF2, FRMD3, PDE6B, ENC1, TENM1, MFSD6, SMAD2, BBX, HSBP1, EYA4, PCF11, PCSK2, MAP10,
FBXO11, PGS1, UNKL, SGK1, DACT1, CDK5R1, PRR14L, CD46, FUT9, STK35, FGF12, PCDH7, KDM4C, TMEM237, NIPA1, KCTD8, SIX3, ICE1, UTY, RGMB, DOCK4, YWHAE, VAV3, C10orf88, ZNF536,
CHSY1, CA8, ACAP2, LDLRAD3, XPR1, ISL1, TBC1D4, DCAF10, PLEKHA8, MORF4L2, PTPRE, ZNRF3, XPO1, CBX5, SHOC2, ASAP1, TRAPPC6B, MRTFB, WDR7, CGGBP1, HOOK3, FBXO40, PANK3, UBTF, ARHGEF9,
RNF144B, PAPPA, USP8, DEPDC1, MAPK9, ASPH, NKX3-2, EGLN1, CPEB2, IRX3, SAP18, MAML1, COPS2, MSL2, DBX2, BMPR2, TMEM47, ZNF618, GTF2I, COXFA4, PHLDB2, C1orf21, FBXO45, PLCB4, PCGF2,
PRDM8, BCOR, CNOT6L, MNT, DLL4, EPS8, CDH2, TMCC1, ZCCHC24, EXTL3, HERC3, CACNB4, TEAD1, MEIS2, MINDY2, ZSWIM5, STARD13, EPHA4, EIF2AK4, TBC1D22B, NOG, DOCK1, FAXC, SCAI, TMPRSS15,
KIF3B, SERTAD2, RNF138, PAIP1, PCK1, HEXIM1, HOXB6, PDE3A, REV3L, RUNX2, EIF4E3, EGFLAM, BAGE4, MEX3C, SANBR, JADE1, EBF2, BAGE2, SLC25A12, BAGE3, CACNA1B, MSL1, BAGE5, SNRK, MARCHF8,
COL4A1, MCU, TBC1D20, HMGXB4, VAPB, WDR45B, ARHGAP20, AFF4, PURA, YEATS2, ALKBH5, ARHGAP21, SAMD12, BTBD3, XKR6, LHFPL2, ARK2N, RPS6KA3, PTPN9, PTMA, CHAMP1, SLC6A15, MON2, CEP97, RAB6B,
KLHL14, RBFOX2, ZC3H7B, NYAP2, GSG1L, SEMA3A, RHOBTB3, FRK, ADAMTS5, TRIM2, HMX2, SLC7A14, SEMA6D, ARHGAP23, PKN2, HABP4, ARHGEF7, CELF1, KLHDC1, ZNF624, PACS2, RFX4, S1PR2, GATAD1, SLC5A1,
TP53INP2, MGAT4A, RBFOX1, ESRRG, DNAJA4, SAT1, YWHAQ, TGFB2, NR2C2, ST6GAL2, CDKL2, JAG1, TMEM170B, GPR107, DYNLL2, SLC23A2, GORAB, RNF2, ATP6V1C1, ZYG11B, TBC1D12, MECOM, SYT1, ASCL1, SOCS6,
NFIX, PSIP1, PRKCE, RALGAPA1, SMAD7, SLC2A4, C2CD2L, BCL2L1, NET1, CASK, U2SURP, SOX4, TRIM27, DSEL, QKI, DIO2, ZBTB44, DNAJC5, CEP85L, ZMAT4, CELF2, PHC3, TRAPPC2, BAHCC1, ZEB1,
KIF26A, DDX50, SNX13, MAGT1, SAP30L, NUCKS1, AMPH, CNOT2, AMER1, CADPS2, KDM4A, SMARCA1, CCDC184, ARID3B, TET3, TFAP2B, SATB2, USP9X, LCOR, RANBP9, TCOF1, ST6GALNAC5, AGFG1, RDH10, MPZL1,
TRAK1, MCPH1, NEDD4L, CAPN3, BTRC, KCNK3, FOXA2, GABRA1, UBL3, CCDC136, ICOS, TBL1XR1, KHDRBS2, UBE2Q1, GNB4, SKP1, CLSTN1, MYRIP, SP4, SPMIP4, LRP4, NDST1, ARHGAP29, COL4A5, MARCHF1,
MID2, ZNF652, MBNL2, MEIS1, MLLT3, ZZZ3, BCLAF3, OTULINL, SPIN1, PPM1A, SELENOT, GRM4, H3-3B, AFF3, TBC1D15, YRDC, PKIB, ELAPOR2, DEK, CREB1, SMC1A, SHC3, CTDSP1, CPSF6, FBXO32,
SPTBN1, GAREM1, LYPD6, BTF3L4, DENND4C, WAC, KLF12, HNRNPC, AMMECR1, SLC12A2, PGCKA1, FIGNL2, GRHL1, RPP30, PUM2, NAP1L5, SYNCRIP, SMARCC2, ERC1, MTMR9, EBF3, ANKRD28, LRP8, ZIC1, GABRB2,
TCF4, PPARGC1A, RASAL2, FAM222B, MEF2C, SAMD4A, LSAMP, NR5A2, CAPRIN1, HCFC1, FMNL2, ANK3, KCMF1, BMERB1, HELZ, DLGAP4, TRIM33, FBXO33, PTPRJ, SET, ZMIZ1, BNC2, NUP153, TARDBP, NUS1,
ERMN, PTP4A1, STIMATE, DSC3, EIF4E, ZNF518B, CLLU1, ZNF805, SLC12A6, PHIP, TNRC6C, FAR1, CNR1, FBXO28, SCN3A, AMOTL2, HS2ST1, SLC38A1, VGLL3, IGF1R, QTRT2, WSCD1, UBN2, ATP2B2, DGKI,
LIN54, MLLT6, CTTNBP2NL, FYRD1, FOXP1, ANKRD52, CREBZF, ZNF516, CDK6, ZFAND5, NFIA, TNPO1, NHS, FOXN3, ANTXR2, UNC80, RTL10, WWC2, APBB2, LUZP1, PRP4K, TENT4B, KCNN3, TAOK1, KLF6,
PURB, HLF, BCL11B, SESTD1, STK17B, DTX4, CUX1, ST8SIA1, COL19A1, MAF, KCTD16
